Disease: traumatic brain injury
Species: Saccharomyces cerevisiae S288C
Database: Alliance of Genome Resources disease annotations
Description: A brain disease that is characterized by brain dysfunction caused by an outside force, usually a violent blow to the head.
Identifier: DOID:0081292
Synonyms: Brain Trauma; brain traumas; TBI (Traumatic Brain Injury); Traumatic Brain Injuries; Traumatic Encephalopathies; traumatic encephalopathy
Parent terms: is a Brain Injuries
Evidence codes: IEA electronic annotation

Associated genes (6):
- CNB1 (calcineurin regulatory subunit B): marker via orthology, IEA based on Ppp3r1 (Rno), Ppp3r2 (Rno)
- FRE7 (putative ferric-chelate reductase): marker via orthology, IEA based on Nox1 (Rno)
- GPA1 (guanine nucleotide-binding protein subunit alpha): marker via orthology, IEA based on Gnal (Rno)
- HSC82 (Hsp90 family chaperone HSC82): marker via orthology, IEA based on Hsp90aa1 (Rno)
- HSP82 (Hsp90 family chaperone HSP82): marker via orthology, IEA based on Hsp90aa1 (Rno)
- KAR4 (Kar4p): marker via orthology, IEA based on Mettl14 (Rno)
